# neuromyelitis optica

Organism: Mus musculus
Source: Rat Genome Database disease ontology annotations
Evidence codes: IDA direct assay; IEP expression pattern; IMP mutant phenotype; ISO sequence orthology

A central nervous system disease characterized by inflammation of the optic nerve (optic neuritis) and inflammation of the spinal cord (myelitis).

Genes annotated directly (16):
- Nefl (neurofilament, light polypeptide): ISO PMID:33317883
- Gfap (glial fibrillary acidic protein): ISO from CTD PMID:18509235
- Cd59b (CD59b antigen): severity, ISO PMID:28212662
- Il21 (interleukin 21): ISO PMID:23041403
- Chi3l1 (chitinase 3 like 1): ISO PMID:21159721
- Nefh (neurofilament, heavy polypeptide): ISO PMID:23316360
- Mmp9 (matrix metallopeptidase 9): ISO PMID:21621856
- Chia1 (chitinase, acidic 1): ISO PMID:21159721
- H2-Eb1 (histocompatibility 2, class II antigen E beta): ISO PMID:21748712 | susceptibility, ISO PMID:27049564
- Mog (myelin oligodendrocyte glycoprotein): ISO PMID:24425068
- Aqp4 (aquaporin 4): IDA PMID:22271321; IDA PMID:23995423; IEP PMID:22271321; 7 more | disease progression, ISO PMID:18420727 | sexual dimorphism, ISO PMID:24425068
- Il6 (interleukin 6): severity, ISO PMID:20128675
- S100b (S100 protein, beta polypeptide, neural): ISO PMID:21371524
- Chit1 (chitinase 1): ISO PMID:21159721
- H2-Ab1 (histocompatibility 2, class II antigen A, beta 1): susceptibility, ISO PMID:21908482; ISO PMID:27049564
- Mbp (myelin basic protein): ISO from CTD PMID:18509235

Identifier: DOID:8869
Synonyms: Devic's disease; Devic's neuromyelitis optica; Devic's syndrome; Devic disease; Devic neuromyelitis optica; Devic neuromyelitis opticas
Parent terms: is a autoimmune disease of peripheral nervous system; is a transverse myelitis; is a optic neuritis
